# Glutamine deficiency congenital

Organism: Homo sapiens
Source: Enrichr library Rare Diseases AutoRIF Gene Lists
Set type: genes associated with a disease
Resource: https://amp.pharm.mssm.edu/geneshot/

Genes (31):
ASNS ATP5PF CA1 CA2 CA3 CAD CBLIF CYP11B1 CYP21A2 DHODH DLD FH GAA GALE GALK1 GALT GFAP GFPT1 GLUL HSD3B2 MAK MGA MPI OAT OTC
POU1F1 PRL SUOX TMEM70 TRH UMPS
